xylosyltransferase activity
Sus scrofa, Gene Ontology annotations

Catalysis of the transfer of a xylosyl group to an acceptor molecule, typically another carbohydrate or a lipid.

Identifier: GO:0042285
Parent terms: is a pentosyltransferase activity
Child terms with annotated genes: UDP-xylosyltransferase activity (9)
Aspect: molecular function
Evidence codes: IBA biological aspect of ancestor; IEA electronic annotation

Genes annotated directly (2):
- LARGE1 (LARGE xylosyl- and glucuronyltransferase 1): enables, IBA; IEA
- LARGE2 (LARGE xylosyl- and glucuronyltransferase 2): enables, IBA; IEA

Further genes annotated to more specific terms (9):
GXYLT1 GXYLT2 POGLUT1 POGLUT2 POGLUT3 RXYLT1 XXYLT1 XYLT1 XYLT2
